Organism: Homo sapiens
Source: ChEA3 tissue library, colon
Content: genes co-expressed with the factor in samples of this tissue

Co-expressed genes (300):
LARGE2, PHLDA1, PPP2R2C, PPP1R1C, CPNE7, PDCD2, DMKN, FOXC1, PDP1, EREG, ERRFI1, MET, ACTR5, FRMD5, GTSF1, KLK8, HBE1, ARHGEF19, UNC13A, CDH3, WNT16, HS3ST1, ANKRD19P, ARL14EPL, DCBLD2,
TSPAN5, BUB3, AP3S1, SIX4, UTP18, KRR1P1, WNT8B, CIBAR1, CSAG3, TYW2, TICRR, KRR1, M1AP, OTX1, MTHFD1L, KLHL17, SLC22A31, IGF2BP3, CIP2A, AACSP1, ABHD10, CDT1, DUSP4, NTSR1, ATG12,
DCAF13, SOX4, UBE2FP3, RPRD1A, XPO5, KCNH3, SRSF2, CEP95, ZFAND1, ISYNA1, BOP1, PYCR1, NAF1, SLC25A32, ITPRID2, EXOSC9, AP1S3, ZIC2, DEPDC1, GFY, NPM2, GART, USP46, MSI2, MTHFD2,
IRX4, ERI1, NKX2-8, VWDE, MTAP, CYB5B, NUP85, DNMT3B, ARHGAP29, PAXBP1, PMAIP1, HEATR6, CHTOP, RECQL4, GDAP1, NAA25, OR51B4, SOX9, SRSF6, HAUS6, SYT1, MYH15, LIF, SRSF10, MAGEB2,
MALT1, ICAM5, IARS1, MYO19, HMGA1, FBXL16, PABPC1, SMG8, IRS1, WEE1, BYSL, GPAT2, KIF24, WDR75, PABPC1L, DRC4, EME1, GRIN2D, FANCI, CILP2, CRYZP1, EMC8, CDC6, CTU2, CLDND1,
U2SURP, SLC3A2, PTH2, AEN, CCT2, GTPBP3, TBC1D30, HBS1L, COIL, YARS1, TRA2B, POLR3G, GNL2, CRLF1, ZBTB5, FBXO41, FIRRM, DSC3, NUP155, TUBB8P1, PLEKHN1, BBS10, RCC2, DNAAF3, TNNT1,
B4GALNT1, METAP1D, GTPBP4, DHX15, CSAG2, GCSH, RTKN, HNRNPA0, SLC4A3, CHPF, YRDC, ZNF202, TONSL, ANAPC1, MSLNL, EEF1A2, PRMT1, SRSF7, HIGD1AP4, HOXC9, ACACA, RAC3, YOD1, PLK4, CST6,
KDM1A, MPP3, TNNI3, PWWP3B, XRCC5, TRIM28, RBM12B, RNF182, GEMIN4, SHTN1, ATF4, GSTM3P1, GTF2H2C_2, ONECUT3, GTF3C3, PPRC1, SPAG5, VARS1, PRMT5, GABRD, KHDC1L, LRRC14, ELFN2, LAPTM4B, GTF3C4,
HGS, HTR7, WDR45B, GCN1, NOP2, MKRN3, SLC39A10, TWNK, INTS7, RAD18, UBE2S, DDX47, MAGEA2, CSPP1, NOC2L, FRAS1, RPE65, MCTS2, SORD, CPLX1, NUP188, UTP4, ARHGAP39, TMEM221, SLC10A4,
PAICS, POMGNT2, AKAP12, KREMEN2, SLC35F3, FANCG, KITLG, TEX10, CSNK2A1, RP11-451F20.1, BRD2, FGF19, PABPC4, ACVR2B, ATAD3B, RHPN1, LMX1B, USP39, EXOSC2, ARHGAP40, HAS3, SRSF9, SF3B3, CHD5, OTUD3,
NGRN, FANCD2, ZNF8-ERVK3-1, OR51AB1P, ODAD2, FAT1, PRAME, BTG3, NUDCD1, NCAPG, RP1-85D24.1, TFB1M, STK36, SYNCRIP, G2E3, TAS2R6P, MCIDAS, ANKRD61, ZIC5, XPO4, HASPIN, SLC27A6, RP11-564D11.3, TRUB1, GINS2,
BZW1, SRSF3, CCT3, FAM204A, FZD6, FOXK2, SCRIB, EIF4A1, URB1, GAL, NPW, NME1, TAF2, ZNF503, CYCSP10, CLDN20, NASP, RP11-115C21.4, DOCK3, CNOT9, RP3-344J20.1, NPHP4, EDRF1, TENT4A, NUP107

Transcription factor: TGIF1 (TGFB induced factor homeobox 1)
